Organism: Homo sapiens
Source: Harmonizome dataset Kinase Library Tyrosine Kinome Atlas
Set type: kinase
Association: substrate-kinase associations from high-thorughput and low-thoroughput phosphoproteomics data
Measurement: protein expression by mass spectrometry

Genes (100):
DNAJC2 PHLDB3 GNL1 POLR1G ETFB ZCCHC3 RC3H2 PCDH7 PTPRS LANCL1 UBASH3A KLC3 PRPS1 FKBP6 MTCL2 MGP TREML1 STYK1 RABGAP1L RPL8 PRPS2 NAXE SIPA1L1 ARRDC3 SYNPO2
HYCC2 LSM14B NOLC1 PADI2 NCAPD2 ATP7A SHMT2 PSME3IP1 INPP4B DOCK2 NPEPPS DCTN4 JAML GTF2E1 CASC3 IGBP1 UNG DCAF13 TRIP12 FBXO9 KMT5A TRAPPC9 FPR2 SNRNP48 RPF2
SPEN PABPC3 PTPRD JUN LATS2 PTPRF PRMT3 RALGPS2 CEP85 ORAI1 PVRIG CAPG MPZ EIF3M LILRB2 SLC7A6 NPHS1 SNX17 TNK1 ASNS KTN1 ACTR10 PLS3 FAM50B PLPPR4
FAM168A FOXP3 CNOT9 NAV1 PDLIM7 IFITM2 SH2D3C ARHGEF16 ASPM RAB5B RAB5A CD99L2 COX4I1 TUBB4A TUBB8 PLXDC2 WASHC2C WASHC2A RFTN1 PPP1R18 SYNCRIP RIC1 TNFRSF1A UNC13D UQCR10

Gene list: ACK
